Compound: BI-4394
Species: Homo sapiens
Database: Probes & Drugs

Targets (10):
- AURKA (aurora kinase A): biochemical pActivity 5.89
- DRD5 (dopamine receptor D5): biochemical pActivity 5.0
- MAPKAPK2 (MAPK activated protein kinase 2): biochemical pActivity 5.96
- MMP10 (matrix metallopeptidase 10): biochemical pActivity 4.8
- MMP13 (matrix metallopeptidase 13): inhibitor; biochemical pActivity 9.0; cellular pActivity 7.74
- MMP14 (matrix metallopeptidase 14): biochemical pActivity 5.08
- MMP2 (matrix metallopeptidase 2): biochemical pActivity 4.74
- MMP9 (matrix metallopeptidase 9): biochemical pActivity 5.05
- PRKAA1 (protein kinase AMP-activated catalytic subunit alpha 1): biochemical pActivity 5.72
- PRKACA (protein kinase cAMP-activated catalytic subunit alpha): biochemical pActivity 5.8
